Organism: Pseudomonas aeruginosa PAO1
Source: Gene Ontology annotations
Aspect: molecular function
Evidence codes: IBA biological aspect of ancestor; IDA direct assay; IEA electronic annotation

Genes annotated directly (2):
- mdoH (glucosyltransferase MdoH): enables, IEA; IBA
- wbpZ (glycosyltransferase WbpZ): enables, IDA PMID:23664878; IDA PMID:25845842

Genes annotated directly: enables, IEA (4):
- rhlB (rhamnosyltransferase subunit B)
- murG (undecaprenyldiphospho-muramoylpentapeptide beta-N- acetylglucosaminyltransferase)
- PA2151 (alpha-1,4-glucan:maltose-1-phosphate maltosyltransferase)
- wapR (alpha-1,3-rhamnosyltransferase WapR)

Genes annotated directly: enables, IBA (4):
- rhlC (rhamnosyltransferase)
- ndvB (glycosyl transferase)
- PA0842 (glycosyl transferase family protein)
- PA4311 (hypothetical protein)

Further genes annotated to more specific terms (21):
PA2609, glgB, PA2852, arnT, pbpC, mrcB, ftsI, wzy, ponA, PA0378, alg8, PA4818, rodA, PA2165, lpxB, glgP, ftsW, alg44, PA2163, PA1014, PA0788

GO term: hexosyltransferase activity
Catalysis of the transfer of a hexosyl group from one compound (donor) to another (acceptor).
Identifier: GO:0016758
Synonyms: transferase activity, transferring hexosyl groups
Parent terms: is a glycosyltransferase activity
Child terms with annotated genes: mannosyltransferase activity (3); 1,4-alpha-glucan branching enzyme activity (1); 4-alpha-glucanotransferase activity (1); 1,4-alpha-oligoglucan phosphorylase activity (2); acetylglucosaminyltransferase activity (1); O antigen polymerase activity (1); lipid-A-disaccharide synthase activity (1); peptidoglycan glycosyltransferase activity (8); glucosyltransferase activity (3); alginate synthase activity (2); hyaluronan synthase activity (1)
